# medium-chain fatty acid transport (GO:0001579)

Organism: Mus musculus
Source: miEAA, GO Annotations indirect mature

microRNAs (7):
- mmu-miR-706
- mmu-miR-665-3p
- mmu-miR-15a-5p
- mmu-miR-3082-5p
- mmu-miR-3089-5p
- mmu-miR-804
- mmu-miR-1195
